Organism: Homo sapiens
Source: Harmonizome dataset HMDB Metabolites of Enzymes
Set type: metabolite
Association: protein-metabolite associations by manual literature curation
Measurement: association by literature curation

Genes (34):
APOA1, APOA4, APOA5, APOB, APOC3, APOE, CD36, CEL, CES1, CETP, CPT1A, CPT1B, CPT2, DGAT1, DGAT2, LIPA, LIPC, LIPE, LIPF, LIPG, LPL, MGLL, MOGAT1, MOGAT2, MOGAT3,
MTTP, P4HB, PLB1, PNLIP, PNLIPRP1, PNLIPRP2, PNPLA3, PNPLA4, SLC27A1

Gene set: TG(18:3(6Z,9Z,12Z)/22:4(7Z,10Z,13Z,16Z)/20:2n6)
Link: http://www.hmdb.ca/metabolites/HMDB53140
